GO Biological Process 2026
Organism: Homo sapiens
Source: Enrichr
Each entry lists genes annotated to a Gene Ontology biological process.

Vitamin D3 Metabolic Process (GO:0070640): CYP27A1, CYP27B1, CYP2R1, UGT1A3, UGT1A4
Vitamin K Catabolic Process (GO:0042377): CYP4F11, CYP4F12, CYP4F2, CYP4F3, CYP4F8
Vitamin Metabolic Process (GO:0006766): CYP24A1, CYP26A1, CYP26B1, CYP26C1, CYP27B1, CYP2R1
Wybutosine Biosynthetic Process (GO:0031591): LCMT2, TYW1, TYW1B, TYW2, TYW3, TYW5
Zinc Ion Import Into Organelle (GO:0062111): SLC30A1, SLC30A10, SLC30A2, SLC30A5, SLC30A6, SLC30A7, SLC30A8
Zygotic Determination of Anterior/Posterior Axis, Embryo (GO:0007354): BASP1, DCANP1, NEUROG1, TIFAB, WT1
[4Fe-4S] Cluster Assembly (GO:0044572): FDX2, FXN, ISCU, LYRM4, NFS1
Isocitrate Metabolic Process (GO:0006102): IDH1, IDH2, IDH3A, IDH3B, IDH3G
Neuropeptide Catabolic Process (GO:0010813): ACE, CTSH, ECE1, LNPEP, MME
Regulation of T-helper 2 Cell Differentiation (GO:0045628): ANXA1, CD86, IL18, NLRP3, PRKCZ, RARA, SOCS5, TNFSF4
Aflatoxin Metabolic Process (GO:0046222): AKR7A2, AKR7A3, AKR7L, CYP1A2, CYP2A13, CYP2W1, CYP3A4, CYP3A5
Renal Tubular Secretion (GO:0097254): ABCG2, ATP6V0A4, ATP6V1B1, CLN3, SLC22A6
Positive Regulation of Lyase Activity (GO:0051349): CACNA1C, CACNA1D, DRD5, FXN, GUCA1A, ORAI1, STIM1
Positive Regulation of DNA-directed DNA Polymerase Activity (GO:1900264): CHTF18, CHTF8, DSCC1, POLG2, RFC2, RFC3, RFC4, RFC5
Embryonic Brain Development (GO:1990403): CDC40, MFSD2A, PPIL1, RNF112, RPL10, TBC1D23
MRNA 3'-Splice Site Recognition (GO:0000389): ISY1, SF1, SF3A1, SF3A2, SF3A3, SLU7
Peptidyl-histidine Modification (GO:0018202): DPH1, DPH2, DPH3, DPH5, DPH6, DPH7
Amino-acid Betaine Transport (GO:0015838): SLC22A16, SLC22A4, SLC22A5, SLC25A29, SLC6A12, SLC6A20, SLC7A6
Peptidyl-lysine Dimethylation (GO:0018027): CSKMT, EHMT1, EHMT2, SETD7, SMYD2
Negative Regulation of Mitotic Spindle Assembly Checkpoint Signaling (GO:0140499): MAD1L1, MAD2L1BP, PRAP1, SKA1, SKA3
Positive Regulation of Lysosomal Protein Catabolic Process (GO:1905167): GGA3, LDLR, LRP1, LRP2, MARCHF2
